Organism: Dictyostelium discoideum
Source: Gene Ontology annotations
Aspect: cellular component
Evidence codes: IBA biological aspect of ancestor; IEA electronic annotation; ISS sequence or structural similarity

Genes annotated directly (2):
- snrpC (C2H2-type zinc finger-containing protein): part of, IEA
- sf1 (CCHC-type zinc finger-containing protein): part of, ISS

Genes annotated directly: part of, IBA (4):
prpf39, snrpD1, snrpD3, u2af2

GO term: commitment complex
A spliceosomal complex that is formed by association of the U1 snRNP with the 5' splice site of an unspliced intron in an RNA transcript.
Identifier: GO:0000243
Parent terms: is a U2-type spliceosomal complex
